poly(A)-dependent snoRNA 3'-end processing
Homo sapiens, Gene Ontology annotations

Any process involved in forming the mature 3' end of a snoRNA molecule linked to prior polyadenylation of the 3'-end of the precursor snoRNA.

Identifier: GO:0071051
Synonyms: polyadenylation-dependent snoRNA 3'-end processing
Parent terms: is a sno(s)RNA 3'-end processing
Aspect: biological process
Evidence codes: IBA biological aspect of ancestor; IDA direct assay

Genes annotated directly (2):
- TENT4B (terminal nucleotidyltransferase 4B): involved in, IDA PMID:22442037
- PARN (poly(A)-specific ribonuclease): involved in, IDA PMID:22442037

Genes annotated directly: involved in, IBA (6):
- EXOSC10 (exosome component 10)
- EXOSC2 (exosome component 2)
- EXOSC3 (exosome component 3)
- EXOSC4 (exosome component 4)
- EXOSC5 (exosome component 5)
- EXOSC6 (exosome component 6)
